Gene set: Crushing Sensation
Species: Homo sapiens
Database: Harmonizome dataset DisGeNET Gene-Phenotype Associations
Link: https://www.disgenet.org/browser/0/1/0/C1456399
Set type: phenotype
Association: gene-phenotype associations curated from genetic association studies
Measurement: genetic association by data aggregation from genome-wide association and other genetic association studies

Genes (9):
CSF2 GAD2 IGF1 IL1B IL1RN IL4 PTN SERPINF2 SLC17A7
